Organism: Homo sapiens
Source: Harmonizome
SNP-phenotype associations curated by ClinVar users from various sources

LAMP2 (Danon disease; OMIM mapping confirmed by DO. [SN]. (Human Disease Ontology, DOID_0050437))
GAD1 (Cerebral palsy, spastic quadriplegic, 1)
MYH14 (Deafness, autosomal dominant 4)
BRIP1 (Breast cancer, early-onset)
KANSL1 (17q2131 microdeletion syndrome; A syndrome that is characterized by developmental delay, intellectual disability, muscle weakness (hypotonia), epilepsy, distinctive facial features and congenital malformations of the heart, urogenital tract and the central nervous system, and has_physical_basis_in either a chromosome 17 (17q21.31) microdeletion or a mutation in the KANSL1-gene. (Human Disease Ontology, DOID_0050880))
GATA4 (Atrioventricular septal defect 4)
FOXE3 (Anterior segment mesenchymal dysgenesis)
GLYCTK (Deficiency of glycerate kinase)
COL4A4 (Alport syndrome, autosomal recessive)
BMS1 (Aplasia cutis congenita; A developmental defect resulting in the congenital absence of skin in multiple or solitary non-inflammatory, well-demarcated, oval or circular ulcers with a diameter of about 1 to 2 cm. Aplasia cutis congenita most commonly occurs on the scalp, but may present in the face, trunk, or limbs. (Human Phenotype Ontology, HP_0001057))
SALL4 (Duane-radial ray syndrome; Le résumé pour cette maladie est en cours de production. Cependant, vous pouvez accéder à d'autres données sur cette maladie à partir du menu « Informations complémentaires » situé à droite sur cette page. (Orphanet Rare Disease Ontology, Orphanet_93293))
MSX1 (Orofacial cleft 5)
DYNC2I2 (Short-rib thoracic dysplasia 11 with or without polydactyly)
AGL (Glycogen storage disease IIIb)
KCNA5 (Atrial fibrillation, familial, 7)
STAMBP (Microcephaly-capillary malformation syndrome)
GARS1 (Distal hereditary motor neuronopathy type 5)
TTLL5 (Cone-rod dystrophy 19)
INSR (Insulin-resistant diabetes mellitus AND acanthosis nigricans)
CRYBB3 (Cataract, congenital nuclear, autosomal recessive 2)
FHL1 (Myopathy, reducing body, X-linked, childhood-onset)
COX7B (Aplasia cutis congenita, reticulolinear, with microcephaly, facial dysmorphism, and other congenital anomalies)
ERCC2 (Cerebrooculofacioskeletal syndrome 2)
TARDBP (FRONTOTEMPORAL DEMENTIA WITH TDP43 INCLUSIONS, TARDBP-RELATED)
RAG1 (Combined cellular and humoral immune defects with granulomas)
KRT71 (Hypotrichosis 13)
DYNC1H1 (Spinal muscular atrophy; A motor neuron disease that is a degenerative neuromuscular disease characterized by motor neuron degeration. (Human Disease Ontology, DOID_12377))
MLH3 (Hereditary nonpolyposis colorectal cancer type 7)
NKX3-2 (Spondylo-megaepiphyseal-metaphyseal dysplasia)
CACNA1A (Familial hemiplegic migraine type 1)

Collection: ClinVar Gene-Phenotype Associations
